Organism: Drosophila melanogaster
Source: FlyEnrichr library GO Biological Process 2018
Set type: genes annotated to a Gene Ontology biological process

Genes (23):
7B2 CG4612 CSN5 Dp1 eIF4E3 Fmr1 hoip Hrb27C Hrb98DE mxt orb orb2 osk pAbp Pi3K92E PQBP1 pum Rheb STUB1 tyf Upf3 vas vih

Set: positive regulation of cellular protein metabolic process (GO:0032270)
